substance K receptor activity
Danio rerio, Gene Ontology annotations

Combining with substance K, the peptide His-Lys-Thr-Asp-Ser-Phe-Val-Gly-Leu-Met, to initiate a change in cell activity.

Identifier: GO:0016497
Synonyms: neurokinin A receptor activity; neuromedin L receptor activity
Parent terms: is a tachykinin receptor activity
Aspect: molecular function
Evidence codes: IBA biological aspect of ancestor

Genes annotated directly (1):
- tacr2 (tachykinin receptor 2): enables, IBA
